Organism: Homo sapiens
Source: Enrichr library lncHUB lncRNA Co-Expression
Set type: genes whose expression correlates most with the named gene across public RNA-seq samples
Resource: https://amp.pharm.mssm.edu/lnchub/

Genes (100):
- SPEM2 (SPEM family member 2)
- GRHL1 (grainyhead like transcription factor 1)
- C16orf82 (chromosome 16 open reading frame 82)
- TPD52L3 (TPD52 like 3)
- BPIFA3 (BPI fold containing family A member 3)
- PRM2 (protamine 2)
- TSSK1B (testis specific serine kinase 1B)
- YES1 (YES proto-oncogene 1, Src family tyrosine kinase)
- VSTM5 (V-set and transmembrane domain containing 5)
- SPATA3 (spermatogenesis associated 3)
- PAPOLB (poly(A) polymerase beta)
- CYLC2 (cylicin 2)
- H1-7 (H1.7 linker histone)
- LELP1 (late cornified envelope like proline rich 1)
- ZNF570 (zinc finger protein 570)
- PSME4 (proteasome activator subunit 4)
- ELF5 (E74 like ETS transcription factor 5)
- ACTRT2 (actin related protein T2)
- TNP2 (transition protein 2)
- NFIB (nuclear factor I B)
- IQCF3 (IQ motif containing F3)
- TMEM65 (transmembrane protein 65)
- PRM1 (protamine 1)
- PRM3 (protamine 3)
- ZNRF4 (zinc and ring finger 4)
- SSMEM1 (serine rich single-pass membrane protein 1)
- PPP3R2 (protein phosphatase 3 regulatory subunit B, beta)
- ZNF730 (zinc finger protein 730)
- CIMIP4 (ciliary microtubule inner protein 4)
- ACSBG2 (acyl-CoA synthetase bubblegum family member 2)
- ACTL9 (actin like 9)
- PDHA2 (pyruvate dehydrogenase E1 subunit alpha 2)
- C10orf62 (chromosome 10 open reading frame 62)
- ACTL7A (actin like 7A)
- TMPRSS12 (transmembrane serine protease 12)
- SHC4 (SHC adaptor protein 4)
- FZD7 (frizzled class receptor 7)
- ERCC6 (ERCC excision repair 6, chromatin remodeling factor)
- SCP2D1 (SCP2 sterol binding domain containing 1)
- PRR30 (proline rich 30)
- SFT2D2 (SFT2 domain containing 2)
- CALR3 (calreticulin 3)
- PHF7 (PHD finger protein 7)
- TLR5 (toll like receptor 5)
- CETN1 (centrin 1)
- IRGC (immunity related GTPase cinema)
- EN1 (engrailed homeobox 1)
- ETV3 (ETS variant transcription factor 3)
- GK2 (glycerol kinase 2)
- RASA2 (RAS p21 protein activator 2)
- LRP6 (LDL receptor related protein 6)
- ANKRD7 (ankyrin repeat domain 7)
- TEX44 (testis expressed 44)
- HMGB4 (high mobility group box 4)
- GABRP (gamma-aminobutyric acid type A receptor subunit pi)
- POM121L12 (POM121 transmembrane nucleoporin like 12)
- SPEM1 (spermatid maturation 1)
- RAD51B (RAD51 paralog B)
- SUN5 (Sad1 and UNC84 domain containing 5)
- IQCF2 (IQ motif containing F2)
- CCDC42 (coiled-coil domain containing 42)
- TEX51 (testis expressed 51)
- CMTM2 (CKLF like MARVEL transmembrane domain containing 2)
- ZPBP (zona pellucida binding protein)
- RASAL2 (RAS protein activator like 2)
- KIF2B (kinesin family member 2B)
- PAPSS1 (3'-phosphoadenosine 5'-phosphosulfate synthase 1)
- P3R3URF (PIK3R3 upstream open reading frame)
- TANK (TRAF family member associated NFKB activator)
- CCDC70 (coiled-coil domain containing 70)
- SERTAD4 (SERTA domain containing 4)
- BOD1L2 (biorientation of chromosomes in cell division 1 like 2)
- PGK2 (phosphoglycerate kinase 2)
- TFAP2C (transcription factor AP-2 gamma)
- HORMAD1 (HORMA domain containing 1)
- ROPN1B (rhophilin associated tail protein 1B)
- ROPN1 (rhophilin associated tail protein 1)
- ARL14EPL (ARF like GTPase 14 effector protein like)
- UBQLN3 (ubiquilin 3)
- ZNF260 (zinc finger protein 260)
- NEBL (nebulette)
- CAPZA3 (capping actin protein of muscle Z-line subunit alpha 3)
- ODF1 (outer dense fiber of sperm tails 1)
- GARIN3 (golgi associated RAB2 interactor family member 3)
- ETV3L (ETS variant transcription factor 3 like)
- PTPN14 (protein tyrosine phosphatase non-receptor type 14)
- SPPL2C (signal peptide peptidase like 2C)
- FTMT (ferritin mitochondrial)
- TASOR2 (transcription activation suppressor family member 2)
- ATL2 (atlastin GTPase 2)
- SOCS5 (suppressor of cytokine signaling 5)
- FAM24A (family with sequence similarity 24 member A)
- SFRP1 (secreted frizzled related protein 1)
- ZNF146 (zinc finger protein 146)
- STRN (striatin)
- ADAM32 (ADAM metallopeptidase domain 32)
- FHIP1A (FHF complex subunit HOOK interacting protein 1A)
- ACTL7B (actin like 7B)
- C16orf78 (chromosome 16 open reading frame 78)
- TEX38 (testis expressed 38)

Set: LINC02189
